# negative regulation of cellular response to drug

Organism: Homo sapiens
Source: Gene Ontology annotations
Aspect: biological process
Evidence codes: IDA direct assay

Any process that stops, prevents or reduces the frequency, rate or extent of cellular response to drug.

Genes annotated directly (1):
- MIR130B (microRNA 130b): acts upstream of, IDA (occurs in hepatocyte) PMID:25802328

Identifier: GO:2001039
Parent terms: is a negative regulation of cellular process; is a negative regulation of response to drug; is a regulation of cellular response to drug
Regulates: negatively regulates cellular response to xenobiotic stimulus
